microRNA set: intracellular steroid hormone receptor signaling pathway (GO:0030518)
Species: Homo sapiens
Database: miEAA, GO Annotations indirect mature

microRNAs (88):
- hsa-miR-100-5p
- hsa-miR-10a-5p
- hsa-miR-125b-5p
- hsa-miR-129-5p
- hsa-miR-130a-3p
- hsa-miR-130b-3p
- hsa-miR-137-3p
- hsa-miR-142-3p
- hsa-miR-145-5p
- hsa-miR-151a-5p
- hsa-miR-151b
- hsa-miR-18a-5p
- hsa-miR-18b-5p
- hsa-miR-1910-5p
- hsa-miR-192-5p
- hsa-miR-193b-3p
- hsa-miR-19a-3p
- hsa-miR-19b-3p
- hsa-miR-205-5p
- hsa-miR-206
- hsa-miR-20b-5p
- hsa-miR-21-5p
- hsa-miR-22-3p
- hsa-miR-221-3p
- hsa-miR-222-3p
- hsa-miR-26a-5p
- hsa-miR-26b-3p
- hsa-miR-26b-5p
- hsa-miR-29b-3p
- hsa-miR-301a-3p
- hsa-miR-301b-3p
- hsa-miR-302a-3p
- hsa-miR-302b-3p
- hsa-miR-302c-3p
- hsa-miR-302d-3p
- hsa-miR-302e
- hsa-miR-30c-5p
- hsa-miR-3121-5p
- hsa-miR-3157-3p
- hsa-miR-335-3p
- hsa-miR-335-5p
- hsa-miR-3666
- hsa-miR-3668
- hsa-miR-372-3p
- hsa-miR-373-3p
- hsa-miR-4256
- hsa-miR-4264
- hsa-miR-4290
- hsa-miR-4295
- hsa-miR-4422
- hsa-miR-449b-3p
- hsa-miR-454-3p
- hsa-miR-4671-3p
- hsa-miR-4709-3p
- hsa-miR-4750-3p
- hsa-miR-4786-3p
- hsa-miR-4797-3p
- hsa-miR-505-5p
- hsa-miR-519a-3p
- hsa-miR-519b-3p
- hsa-miR-519c-3p
- hsa-miR-520a-3p
- hsa-miR-520b-3p
- hsa-miR-520c-3p
- hsa-miR-520d-3p
- hsa-miR-520e-3p
- hsa-miR-548ac
- hsa-miR-548ae-3p
- hsa-miR-548ah-3p
- hsa-miR-548aj-3p
- hsa-miR-548am-3p
- hsa-miR-548aq-3p
- hsa-miR-548bb-3p
- hsa-miR-548d-3p
- hsa-miR-548e-5p
- hsa-miR-548h-3p
- hsa-miR-548j-3p
- hsa-miR-548x-3p
- hsa-miR-548z
- hsa-miR-5582-3p
- hsa-miR-5589-3p
- hsa-miR-6073
- hsa-miR-6757-3p
- hsa-miR-7852-3p
- hsa-miR-7855-5p
- hsa-miR-874-3p
- hsa-miR-9-5p
- hsa-miR-96-5p
